Transcription factor: GTF2IRD2 (GTF2I repeat domain containing 2)
Species: Homo sapiens
Database: ChEA3 tissue library, hematopoietic
Content: genes co-expressed with the factor in samples of this tissue

Co-expressed genes (300):
TSPAN10, SLC28A2, PDE4C, MOGAT3, SSTR2, DNAL1, CHST6, DRAXIN, RIMS2, GTF2IRD2B, DENND2A, ZNF382, CA5A, DACT3, NPFFR1, MOBP, HAMP, FBXO27, C2orf92, BCAS4, AC073065.3, SLC24A2, RP11-286N22.8, GPR157, HMGB1P39,
TACC2, PLPP2, TCF23, TSLIG3C, DNAH7, ZNF843, ADAM29, SCRG1, HAP1, WTIP, CAMK2B, FITM2, KIR3DX1, ZNF793, GLB1L3, WNT9B, ONECUT3, FBXO48, GHR, ADAMTS4, TFAP4, SLC1A6, SH2D3A, DOCK8-AS1, TNFRSF9,
AC110926.4, DISP2, PCDHB1, KCTD19, RP11-111M22.2, CTRC, GGT6, PRKN, CACNA1A, FER1L4, USHBP1, SLC29A4, EFCAB12, TMEM130, C5AR2, GPR83, HCAR1, MPLKIP, AC016712.1, OPA3, CPT1C, TMEM145, RBM22P2, MARVELD3, SLC16A10,
YWHAQP5, CA6, CHST5, SAMD5, ST8SIA1, MAST1, SYNPO2L, ZBTB8A, DENND2C, GALNT16, RP11-492D6.3, MYH7B, AP4S1, SULT2A1, STMND1, LRRC74B, TLCD2, OPRD1, PLA2G4C, ZNF713, LASP1NB, RP1-34L19.1, PROSER3, SLC52A1, RP11-382D8.5,
SLC7A14, RILPL1, SIM2, SLC25A16, RPLP0P2, ZBTB8B, GREB1, MYO15A, CTB-147N14.7, RP5-1193P9.2, IGHVII-62-1, RP11-105L10.1, RP11-17E15.1, RP11-529J17.5, FXYD6P3, RP11-627K11.5, AC009947.2, AC005042.1, AC006499.9, AC007322.5, AC008622.1, AC008641.1, AC011380.1, AC012363.1, AC016734.1,
AC018902.1, AC022210.1, AC026449.1, AC055866.1, AC069499.1, AC073130.2, AC091304.1, AC098784.1, AC104581.1, AC105009.1, AC126407.1, AL049872.1, AL138751.1, AL158839.1, AL356135.1, AP001888.1, CR759815.1, CR847794.1, CT476828.15, CT476828.7, CT476828.8, CTD-2031P19.4, GU182354.5, GU182358.3, HCG19P,
IGHD1-1, IGHD1-14, IGHD1-20, IGHD1-26, IGHD1-7, IGHD1OR15-1A, IGHD1OR15-1B, IGHD2-21, IGHD4-11, IGHD4-17, IGHD4-23, IGHD4-4, IGHD4OR15-4A, IGHD4OR15-4B, IGHD5-12, IGHD5-18, IGHD5-24, IGHD5-5, IGHD5OR15-5A, IGHD5OR15-5B, IGHD6-13, IGHD6-19, IGHD6-25, IGHD6-6, IGHD7-27,
IGHV1OR16-2, IGHVIII-22-2, KRT18P53, NMTRS-TGA3-1, RP1-66C13.2, RP11-145M9.2, RP11-157B13.10, RP11-23E10.5, RP11-324E6.8, RP11-395E19.5, RP11-432M8.4, RP11-435I10.6, RP11-467N20.8, RP11-552E4.4, RP6-166C19.17, RP6-166C19.18, RP6-166C19.20, RP6-166C19.23, RPL41P5, TRBD1, TRDD1, TRDD2, TRDD3, TSPY16P, USP9YP22,
USP9YP24, WI2-1043J20.1, AC087651.1, GS1-388B5.8, TSPY21P, RP11-483E23.12, RP11-536P16.11, AC087499.8, CH17-184J24.5, RP11-507A3.1, AC063956.1, AC063956.2, CTD-2057D4.2, CT47A6, RP13-177J6.1, RP13-177J6.2, RP1-37N7.7, TRAPPC2P9, TSPY18P, TSPY19P, AC006335.10, ELOCP13, CTD-2579N5.4, CH17-223I5.7, RP11-153F5.2,
RP11-485B17.12, RP11-42I10.3, KRTAP9-11P, RP11-790L1.3, CYP3A137P, RP11-492L8.1, DUX4L12, GU182354.3, FFAR2, AC010154.2, RP4-608O15.3, COLEC12, PRAMEF28P, RP11-568A7.1, RP11-1236K1.11, KRTAP5-14P, AL135842.1, AP000351.4, OR9G2P, LGI1, RP6-166C19.12, RP6-166C19.13, RP6-166C19.15, RP6-166C19.16, RP6-166C19.19,
RP6-166C19.21, AC137527.2, KSR1P1, RP11-564H18.1, RP5-1014O16.9, RP1-202I21.3, REXO1L4P, RPS27AP14, RP4-667H12.4, RP11-160K17.1, SLC25A1P2, RP11-932O9.3, AGPAT5P1, RP1-232L24.5, RP11-373F14.2, P2RX5-TAX1BP3, RP5-901A4.5, GU182353.5, PRSS27, RP11-1437A8.7, RP11-23E10.7, ELOCP5, PLA2G12AP2, RP11-657G5.2, RP11-726G23.8,
ZNF483, GU182355.5, RP11-167H9.1, AC007557.5, RP1-138A5.2, GRIK2, ELOCP4, RP11-700E23.3, CTD-2194M22.1, SEC14L6, RP11-144A16.4, RP1-209B9.2, RP1-107N3.2, RP11-75A5.1, AC004386.3, ZNF716, SLC25A34, USP9YP8, CFAP74, GU182352.6, RP11-521D12.4, RP11-450H5.4, CFAP221, RP11-475F14.1, IYD
